Gene set: LINC00996
Species: Homo sapiens
Database: Enrichr library lncHUB lncRNA Co-Expression
Set type: genes whose expression correlates most with the named gene across public RNA-seq samples
Resource: https://amp.pharm.mssm.edu/lnchub/

Genes (100):
ICAM3, ZNF831, SPI1, AKNA, SELPLG, CD300LF, ARHGAP9, RAC2, FCRL1, S1PR4, LY9, ITGB2, RASGRP2, ARHGAP25, ZC3H12D, LAT2, PIK3CG, IKZF1, PIK3R6, NCF4, TIPE2, TMC8, DCANP1, IRF8, CYTH4,
GPR174, DOK3, SLAMF6, GP1BA, DOCK2, TRAF3IP3, LCP1, EVI2B, SCIMP, LCP2, PARVG, SNX20, PLEK, SP140, DOCK8, PYHIN1, FERMT3, INPP5D, GMIP, MAP4K1, GPSM3, CD53, BTK, LYL1, NCKAP1L,
HVCN1, C16orf54, FMNL1, VAV1, WAS, FGD2, CD40LG, CD180, LAPTM5, MYO1G, FAM78A, CD48, ACAP1, IL2RG, LIMD2, PTPN6, CD6, IL12RB1, LAX1, CIITA, ARHGAP30, WDFY4, PTPN7, TBC1D10C, SASH3,
TIFAB, DOK2, WIPF1, HCLS1, P2RY10, RASAL3, RCSD1, ITGAL, CYTIP, CD37, HCST, PARP15, TIGIT, PATL2, IL16, IL10RA, BIN2, PTPRC, ICOS, NLRC3, JAK3, KLHL6, ARHGEF1, CORO1A, TAGAP
